# AT4G00250 (part 4 of 4)

Organism: Arabidopsis thaliana
Source: AGRIS AtRegNet

DAP-seq targets, PMID 27203113, continued:
PRA1.C, AT5G67050, AT1G45010, MAP65-1, AT1G69840, AGL24, AT3G31510, AT1G35375, AT1G49100, AT1G64620, AT1G03370, AT5G43520, MIRO3, PTAC5, EFS, AT1G13240, MGP3, HAL3A, AT5G12260, AT2G09800, AT3G12590, LOL1, AT5G16680, AT5G28235, WRKY20,
AT3G17365, LINC1, AT5G12900, AT1G14170, AT1G53560, AT1G07190, AT3G51075, AT3G03620, TO2, AT4G05631, AT2G10830, XTH33, AT2G45300, AT5G35995, MTR4, SPI, AT4G16563, AT1G53610, EMB2024, AT1G62130, PPT2, AT2G03505, AT4G19420, AT1G34090, AT3G09480,
emb1579, RECQ4B, MEF29, AT3G54750, AT4G09875, AT2G12730, AT2G23690, MYB76, AT4G23470, PIS2, RCAR3, ARO1, BGLU28, HRS1, AT1G19835, AT4G24290, AT5G49040, AT5G26700, WNK2, AT4G31040, PCAP1, AT4G27020, AT2G34140, AT1G37801, AT3G53668,
AT5G48590, AT5G13250, XTH21, AT2G34610, DRB2, AT3G07690, AT1G51320, AT2G12770, FUT8, AT5G33350, AT1G03390, GA2OX8, TBL28, PDS1, ZW2, AT2G38430, AT1G27290, AT5G59650, AT3G17500, ADT6, GolS1, AT3G52980, AT1G53780, PIF4, AT1G21060,
AT4G30250, AT2G36240, AT4G16140, AT1G25300, IGMT1, AT2G41840, HOS1, AT3G15010, AT3G58380, ANT, AT2G22230, AT5G64850, MYB66, PAP1, AT1G58390, AT3G43302, AT3G23245, AT1G55960, FBA7, EIL3, LOG1, AT5G24790, AOAT2, AT1G70518, AT3G30747,
AHL22, UGP3, AT3G49020, RBOH F, LAC1, NHO1, AT1G36290, AT4G01000, AT2G41790, AT5G25290, AT2G48000, AT5G53680, AT3G03150, AT3G20557, AT5G61490, FdC2, AT1G53060, AGO10, AT4G00005, AT3G44710, AT2G06830, ACR3, AT1G46696, AT5G09876, AT1G13010,
AT1G14580, AT2G40116, WAVE5, AT5G42220, AT3G51730, NPG1, AT1G16790, AT4G14460, AT1G21540, AT1G10717, SERAT1;1, AT5G56865, AT3G30214, AT5G35910, AT3G45220, 3BETAHSD/D1, AT4G30470, AT4G04580, AT3G50350, SOT17, AT1G29730, AT2G27670, AT5G10350, AT2G02840, LCR10,
AT1G67310, FAO3, AT3G27999, AT2G37840, GDU5, AT5G52710, AT5G38285, AT4G00980, emb1220, AT4G26980, AT5G42530, AT4G38370, WRKY62, RL3, AT2G43371, AT1G47860, AT5G63690, AT3G60110, AT1G27270, AT1G14686, AT2G05820, LPD1, AT4G01310, FRS7, NHL2,
AT3G02200, AT3G22800, AT1G08270, AT1G41755, AT3G59300, HT1, AT1G45163, AT2G03040, AT2G22360, AT5G50315, AT1G52630, AT2G42030, AT1G55675, AT5G64250, AT5G32440, AT1G63640, 3BETAHSD/D2, AT2G06840, AT1G17410, NGA3, CP33, GLP10, AT3G10120, GG1, NRT1.1,
PERK2, AT4G25235, AT1G73040, AT3G02760, AT5G03330, AT3G33230, IAA32, AT5G28890, AT1G75370, GDI, CDPK9, AT1G08210, AT3G11120, AT1G62730, AT3G27870, AT4G10390, AT4G00232, LCR4, AT2G46550, XTH2, AT3G31005, AT5G19960, AT3G58930, AT2G37530, SULTR3;4,
AT1G65280, scpl6, AT4G02400, AT3G42626, GGP3, MIR163, RIE1, AT2G10014, AT3G19895, AT3G03230, AT4G19820, AT5G37360, AT3G19530, AT2G43640, AT1G78830, AT5G47730, AT4G17850, LSM8, AT5G66960, AT5G12280, bZIP68, CSLD6, AT3G42727, CES, AT4G13230,
AT3G46186, AT3G17580, PnsL1, AT2G31730, AT4G04980, AT4G18975, LAP5, FIB2, AT3G62630, GA20OX4, SCAR2, PERK5, AT3G47850, FNR2, AT5G26190, AT5G56050, AT4G05613, CDG1, AT5G59930, TDT, NADP-ME1, AT3G56740, AT5G37875, AT5G38570, AT1G05120,
AT5G44820, AT3G42726, AT3G26855, AT5G12085, AT3G33148, AT1G54450, AT1G58265, AT3G59630, AT1G32740, AT5G66790, CYP86C1, AT5G02021, FLN1, CLE1, AT2G38450, RPL24A, AT1G26190, AT3G57750, GSTT1, AT1G55650, AT1G32585, AT4G26190, AT5G37474, AT3G25260, TL29,
CAD1, AT3G07260, MLS, Fes1B, AT5G15010, AT3G22570, AT1G78995, FAF2, AT3G05110, ROPGEF3, AT4G14720, PDF2.1, AT5G63960, AT3G24260, AT4G03870, AT5G03220, AT3G10815, SHN3, MAPKKK9, AT5G32605, AT1G36920, AT5G55840, MYB104, AT4G31050, APM1,
AT2G14060, UMAMIT30, AT2G14390, AT5G22590, PORA, AT5G53320, AT5G28622, CYP71A21, AT4G04440, AT5G02080, AT5G07740, CLE11, AT2G02410, AT4G29410, AT3G19890, AT2G04820, AT5G43800, CPK31, AT4G10620, AT2G09187, AAE5, D2HGDH, UGD2, CA2, RPL15,
AT2G12660, ACAT2, BASS2, AT5G52901, AT2G28400, AT1G18610, ARABIDILLO-1, MIR773a, COR413-PM1, AT5G40900, AT4G20080, AT2G36770, AT2G12385, AT3G42850, BSM, AT5G27705, RGF2, AT1G54220, ML4, AT3G44955, AT2G07530, AT3G17380, RLP56, APG5, AT2G30310,
AT5G30942, AT5G10950, XTH8, AT3G28400, EMB3103, AT2G21905, AT4G19860, AT1G34160, AT5G63640, AT3G09020, GLDH, CLA1, AT1G70860, AT5G49990, AT3G29739, AT4G37620, AT2G24748, AT1G22882, AT1G13880, KOB1, AT2G37910, PXN, CAX7, AT1G24265, RBOHB,
AT2G04865, CSLB04, GLP5, AT2G05640, AT3G53810, GDU2, AT1G22120, RBL1, AT1G22350, J11, CUL4, AT4G08455, AT1G34770, FKD1, CRY1, AT3G63460, ARL, AT1G75590, CAX11, CRR1, AT4G31075, CUL3, AT3G47560, AT1G59535, AT1G12451,
AT2G33400, AT1G28620, AT2G13850, AT4G12640, TRFL8, AT1G27990, TCP5, AT4G10070, HTA6, AT5G54520, AT5G01760, AT4G35410, AT5G33990, AT2G19550, HBT, ATL4H, AT1G01490, BFT, AT2G29060, AT3G19910, AT5G40590, AT3G28915, AT4G02930, UBP21, AT4G17100,
AT1G05510, AT5G04160, AT4G00390, GLU1, AT5G65180, AT2G04930, TAO1, GSL03, SR1, FUS5, CHLM, AT3G03210, ARG1, AT2G40435, AT2G19080, AT3G51150, ATL4, AT1G33550, AT5G58570, AT3G53910, AT4G32560, APA1, AT5G42280, AT2G29500, AT3G51360,
AT5G33175, CCR3, AT2G39950, AT1G48750, AT1G48170, AT1G42410, AT1G26580, TPS1, SCO1, AT5G45990, AT2G20930, AT1G31500, AT5G28050, CCH, SKIP2, CER7, AT5G21910, FSD3, TBL43, PLP6, QSOX1, AT2G22482, RFR1, AT4G40000, TET8,
WNK7, AT1G63850, AT1G50400, NIT1, AT1G51970, AT5G64450, GLX2-4, AT5G28253, AT3G21010, AT4G17250, AT5G26730, AT1G77040, AT4G23580, AT3G04721, PLAT1, AGL66, AT4G28397, AT4G22217, AT1G78530, AT2G45020, AT3G50710, AT4G29780, AT4G34560, SRS, AT4G06547,
CSN5A, AT4G13620, SHM4, NFXL1, AT1G03710, VPS25, ABF2, AT1G24256, AT2G20650, AT3G52170, AT1G72290, GATA23, AT5G04250, AT3G03400, AT3G32029, AT1G03070, AT4G01390, WRKY48, AT4G38280, AT2G15510, AT2G39855, AT1G51172, WAK4, AT4G12670, AT4G04404,
AT1G09250, CPK20, CEN2, AT5G31685, AT1G32225, AT3G30727, AT4G02715, AT5G06560, AT1G41720, AXR1, AT5G38440, AT3G53190, AT1G41835, AT2G35390, AT1G13650, AT5G47550, CNGC16, AT1G29480, AT5G60160, AT5G23989, AT2G32500, AT1G76140, AT1G21560, JRG21, AT3G33565,
AT2G04790, RNL, RABG1, AT2G06285, LOX2, AT4G18540, AT3G03670, AT1G43310, AT2G31345, MYB39, AT1G25370, PHS1, EMB93, AT4G24350, AT2G01680, AT1G67120, AT1G22000, MST1, AT4G06557, AT2G12505, AT3G03852, AT4G38930, AT4G08107, AT1G69110, SDC,
AT3G60328, AT1G67910, MIPS3, LCR69, cdc2cAt, AT2G24693, AT5G35601, AT3G60150, IPT9, AT2G41475, AT1G76380, AT4G04280, THE1, AT3G29150, AT5G06700, AT1G36406, RAD50, AT5G34844, AT1G68220, AT4G03827, AT5G25440, AT5G11500, AT2G16180, AT5G47160, RR24,
AT4G14230, AT2G35080, AT1G53180, AT5G35930, AT4G08262, AT5G52150, AT1G80000, AT5G60060, AT3G17340, AT4G20160, AT4G29120, GSTU19, AT1G49730, AT2G17490, AT5G13260, CLPP3, AT2G35945, AT5G25850, STY2, TSO1, AT1G49790, AT5G41980, AT2G38152, AT3G12130, AT3G16175,
NTF2A, SPL4, AT4G38810, AT1G16840, GGR, PFL, AT4G11190, AT4G20030, AT3G33082, UBC35, AT3G45253, AT5G65850, AT2G29654, AT3G58030, OHP2, BSK11, AT5G42320, RUP1, AT5G24880, AT5G19190, AT2G41580, AT2G40820, AT5G62570, AT4G08790, AT3G53080,
AT5G28826, RAD9, DGR2, AT2G42150, AT5G02650, AT5G63135, AT3G27140, PIRL4, AT1G53250, NAC069, AT3G25725, SEC1B, AT3G55080, AT3G13674, AT5G14650, AT1G14455, FH8, AT1G47395, AT2G10540, AT4G01490, AT5G23955, DIN11, ASD2, AT3G57370, AT3G13600,
AT5G43105, AT3G09863, GN, CB5-C, AT2G33707, AT3G09850, U6-29, AT1G66210, WRKY40, AT4G08230, APT1, ATHSRP54A, AT5G11330, RS31, AT3G20930, AT3G42054, AT5G50230, AT1G61270, AT4G09452, AIF1, APPR6, AT2G28360, AT4G34360, AT3G61870, AT4G39865,
AT5G21060, ALC, AT1G77840, AT5G64395, NAC076, RbcX1, AT1G50190, AT5G23490, AT1G78010, FRA3, AT5G28150, PUM10, AT3G15650, MYB77, AFB3, AT2G05600, AT2G40008, AT3G27910, AT1G24060, AT1G03935, AT5G27390, AT3G28370, AT1G23880, SFP1, AT3G49710,
AT5G02860, AT2G15100, MPK6, UPB1, VIP2, AT2G07790, AT2G15960, AT1G64270, DUF7, AT5G34930, NAC093, JMJD5, AT1G65985, ABCI20, AT4G36210, AT4G31330, AT3G30839, AT3G42794, BGAL4, GRP5, AT3G55710, AT1G35735, RPL12-A, AT5G46910, AT3G10350,
AT4G08868, ERD14, AT3G59190, AT4G37210, AT2G37730, AT3G06840, AT2G13700, KNU, AT3G52550, AT5G62770, AT1G17030, AT1G33785, HCAR, AT2G26840, ECT8, PRK5, AT2G37950, AT5G54910, CPK29, AT1G32580, AT5G04320, AT1G51730, SULTR4;2, AT4G11310, AT4G24973,
AT5G18590, GSTU28, AT5G59500, TUB1, AT3G10015, Phox1, AT3G55960, AT5G14720, NF-YA9, AT1G64430, ARK2, AT5G13130, RBP45B, AT1G17615, SRO1, FBH2, PEN3, RCI3, NF-YA7, TMK1, GalAK, AT5G16740, WR3, ZF2, AT1G53660,
AT2G30230, AT5G14011, RLP55, AT5G06660, AT3G53550, AT5G35495, CIPK22, AT2G34730, AT1G42050, PBC2, AT3G13760, MYB4, PRF4, AT2G20400, AT4G26220, AT5G26350, MEE69, AT1G61370, AT1G20720, AT2G15710, AT5G29022, AT1G23390, AT4G02230, AT5G03350, AT3G33130,
AT5G62420, TRM13, CUL1, MEKK3, RAV2, AT3G05900, AT3G03270, AT1G48580, AT3G28270, ECI1, AT3G49370, AT4G07583, AT2G19870, CLPR1, AT5G38300, AT5G46580, AT4G05585, ZW18, emb1507, FMA, LOV1, APX5, MIR832, AT1G15650, AT1G51380,
AT1G65110, NAXT1, MUR4, AT2G05590, BBX32, LUH, AT5G35775, AT1G24360, AT3G58320, AT1G11684, AT3G44580, ADG1, MAP70-5, AT2G10610, FHL, AT4G28030, AT2G37600, AT-HSFB2B, AT1G63580, AT2G45530, AT1G31000, APO2, VIT1, PRT6, AT1G09170,
AT1G53233, AOX1D, EMB1080, PRPS20, AT4G17245, CYP706A5, AT2G22270, AT3G43357, AT1G32660, AT2G42730, AT1G35740, AT5G46030, AT3G03040, AT3G28530, AT5G53220, AT5G03980, ALIS5, AT2G24110, TBL2, AT4G08945, TRM8, GUT15, ZCF37, AT1G31840, AT5G01300,
AT3G52500, AT1G33200, RBCS3B, AT4G15040, WRKY38, AT4G06491, AT1G09650, AT4G05460, AT1G08340, AT1G36230, HSP17.6II, PSBQ-2, AT1G48090, CFM3B, AT3G30847, ACL5, AT2G35410, DXPS1, AT1G72640, AT4G06495, LCR22, AT5G41110, CYP71, HIT1, AT3G49070,
AT2G01330, AT5G53780, RUB1, PRHA, AT1G49210, AT1G75210, AT5G14910, AT5G22840, AT4G17830, ATRER1A, FAB1C, EMB3012, AT3G24450, AT1G31335, AT1G36936, HD2C, AT2G43261, AT5G29029, CYP79F1, PAP16, WRKY67, AT4G01455, AT4G05510, AT5G46920, AT1G03730,
AT5G38344, AT1G32880, AT5G38940, AT5G27240, AT3G19520, AT4G31265, AT3G27321, AT5G19480, AT2G13480, AT3G07670, AT4G11655, AT5G15870, AT2G13460, HDK, PSAD-1, AT5G47260, AT5G50011, AT1G06720, AT3G26490, YLS7, AT1G62030, AT2G23093, AT2G45730, AT2G25890, AT3G20980,
AT3G28923, AT4G28900, AT1G32700, AT5G07790, MES12, AT3G13430, AT1G28100, AT5G59940, AT2G22420, AT5G65305, MYB68, P1R1, PRK, AT2G21110, ARI8, AT3G52640, AT3G49400, AT2G03230, AT1G61097, AT3G10610, AT4G06501, AT5G61620, AT1G36300, AT3G30590, EMB2785,
AT5G51680, AT5G33070, PHYA, AT4G07415, AT4G03816, AT2G25780, AT4G06710, AT2G16365, AT3G45673, AT4G05150, AT1G03515, AT5G08670, AT2G25200, AT1G36925, AT5G02660, AT1G48330, RE2, CDR1, AT5G43930, AT1G02681, CUTA, RBOHD, AT1G43781, AT3G42380, PLPB,
AT5G50450, RLP20, AT5G02000, AT2G27270, AT1G36305, AT1G28530, AT4G13490, AT1G05870, UEV1D-4, AT3G07030, AT5G04960, AT1G03620, AT4G08652, GATL2, AT1G35430, 5PTASE13, AT5G01720, AT4G39960, AT3G56730, AXS2, AT3G14910, GT13, AT2G19200, AMSH1, AT4G15980,
AT3G49051, AT4G06676, AT5G35331, CLPS3, AT5G57123, AT1G41840, AT2G07365, AT1G36450, AT1G54750, CDKD1;1, AT1G13190, ORC5, AT5G04000, AT3G30813, AT3G41761, CYP706A1, AT1G67150, AT4G03732, eIF6A, TSC10B, AT2G05190, BAM1, BBD1, LON2, NTL,
ABC4, AT3G02740, AT4G04460, XXT5, HAT3.1, AT2G46192, AT2G42470, AT2G46640, AT1G43575, AT3G31365, TINY2, AT4G17080, AT2G03750, ARP2, AT1G64870, AT2G01740, AT3G56370, AT1G23240, AT5G06540, AT3G55140, AT3G13120, AT1G63210, AT1G06070, CIPK8, AT5G46380,
AT3G14170, ADT2, OXS2, AT3G13662, AT1G66060, SDH2-1, AT3G60750, AT2G30990, LUP1, AT3G30844, AT5G46270, CINV1, MIR395a, emb1129, IVD, AT1G17640, ADPG1, BETA-TIP, TLP8, UBC36, AT4G32765, SRC2, AT3G03855, BGLU12, AT4G14990,
AT5G49610, AT3G60420, NAC066, AT3G58200, AT5G54940, MEE25, AT5G52050, AT5G04480, AT5G64270, APC10, RAP, AT2G07806, AT5G28620, AT4G05595, AT4G15010, AT1G11090, AT5G26270, AT3G15280, AT3G43900, emb1796, PAO4, MSI3, ELF4-L4, FUS9, AT3G20541,
AT5G24210, LRL3, ERD4, AT5G60250, AT5G53150, AT2G37160, MIR164c, MIR774a, PUM11, AT1G20380, SAC3A, LCR20, AT4G06748, AT5G12060, AT2G31790, AT3G52830, AT3G02420, AT2G14010, AT3G16180, DRM2, AT2G34000, AT1G10380, AT1G74390, MYB6, AT1G07120,
SWEETIE, AT2G04047, AT5G01015, ACS7, AT5G48657, AT2G07240, AGT, CHR34, BTS, AT2G13851, PRR5, AT5G28929, PGIP2, AT5G13090, AT3G17070, AT3G31475, scpl30, AT1G33270, CINV2, CJD1, AT3G20530, AT3G16220, AT2G25730, CPN60B, LOX5,
AT3G62070, PYRD, AT3G28600, AT4G15610, LOG6, AT1G27070, AT2G23450, AT1G09410, TRFL10, HB33, AT2G40500, HTA7, AT5G62760, AT2G13335, AT1G53801, AT4G00600, AT4G03140, AT3G27120, AT4G14360, GPAT6, AT4G36770, AT5G17370, AT5G19700, AT4G17453, ADS4,
AT3G46270, SAUR21, AT2G25185, AT5G06180, SLK3, AT4G34920, SRF6, AT4G33290, CYP714A2, HCF152, AT4G03038, COBL11, NAC044, ELP2, AT1G05136, AT1G66900, CAB3, DREB19, AT1G16520, TOC1, AT3G06590, AT3G62430, AT5G27290, AT1G71900, AT5G25754,
AT5G36937, AT1G29870, AT5G20860, ABCB23, AT2G12380, AT1G36360, AT3G28490, AT1G51130, PFD1, RIP3, SURF1, TRM25, AT1G29650, AT2G36970, HIPP21, AT2G01460, AT5G52780, AT1G21651, CYP715A1, AT2G30766, AT2G14115, AT1G29640, UBC6, AT1G06170, CAX9,
AT2G05810, AT1G12120, UBQ10, DUO3, AT4G08071, AT5G35416, AT3G45275, AT4G03920, SWEET8, ATS2, AT3G43654, AT5G28860, AT5G09270, AT1G21730, AT4G11910, AT1G37090, APRL4, AT5G39580, SDG16, AT3G30690, AT5G22490, AT3G44670, ECHID, AT5G02590, BZIP25,
AT5G28497, AT5G48760, NFS1, AT4G07706, AT1G17160, AT3G03360, ORC3, CEF, TUA4, AT4G34290, AT3G30250, AT1G34010, Y14, AT4G00590, AT2G32310, AT1G70130, AT3G62360, AT2G32179, AAE1, AT4G38520, AT3G27180, AT2G46930, AT5G10990, RMR1, AT5G55132,
AT2G42520, ERD15, AT3G56280, AT5G41330, AT2G25590, AT3G42047, ACX4, AT2G22060, SCL33, AT3G16850, AT3G52957, LETM1, EMB3011, PRP39, AT5G54890, AT4G09120, AT3G01190, AT2G19460, AGL23, AT5G62280, AT3G62330, DRIP1, GH9C3, SKIP16, AT3G49350,
CRU3, AT3G59765, SNRK2.1, AT5G27730, AT3G15530, APE2, MDO1, AT2G16200, AT4G08910, AT2G14950, AT2G05120, AT3G20280, AT3G17845, AT5G37170, AT3G21340, AT1G79510, AT3G09032, AT3G07140, AT4G31875, AT3G07070, AT3G54190, AT5G43065, AT4G06548, AT1G49990, BCAT-2,
AT4G14310, AT2G42370, XDH2, AT4G21880, AT3G06620, AT4G06696, AT1G73875, BT5, CPK33, KRP2, MNP, PRIN2, AT2G13270, AT4G37190, LOJ, AT5G38540, AT3G47190, AT3G11780, AT1G64107, AT3G22240, CYP71A27, AT5G30520, AT3G60590, AT4G06599, AT4G08360,
AT1G63430, DEAR2, ABR1, AT1G51230, LPA2, AT4G37020, AT5G07870, AT4G26910, AT5G21970, AT3G53370, AT1G49475, RAC2, AT5G46645, AT4G15020, GA2, AT3G32894, MYB116, ZFHD1, AT1G34640, AT4G37510, AT2G21380, AT2G47210, AT2G21580, EMB3137, AT5G49220,
AT4G18090, AT2G21640, AT4G01030, AT3G42924, ABCG1, AT2G25640, AT1G70590, AT5G27890, AT3G30600, IAA14, LCR54, AT3G28760, YSL6, AT5G23480, AT1G42500, AT2G10250, CVP2, AT5G26345, AT5G45560, BRC1, AT5G41109, AT2G16080, AT2G32090, AT5G18740, EXGT-A3,
AT1G26500, MYB84, TRM24, AT1G03320, CPK22, AT4G26950, XRN3, SNG1, AT4G01530, AT3G61310, DELTA-VPE, AT4G14342, RWA4, AT1G63870, BAG4, AT4G03811, AT5G40340, AT2G13520, NATA1, D6PKL2, AT3G61260, AT5G47225, SGS3, FAF4, AT1G54920,
AT2G38800, AT3G07950, AT3G43722, CER3, AT3G18060, MED19A, LARP6a, GPAT9, AT2G32450, AT3G43863, AT3G09990, AT5G10540, AT4G31100, EXO70B2, ABCC14, AT2G31215, AT2G30720, AT1G56100, GSTU10, AT2G05110, GUS1, AT5G47610, LBD7, AT1G69090, c-NAD-MDH2,
AT5G31572, AT3G54460, AT2G03200, AT4G39760, LBO1, AT4G00500, NF-YB10, RTFL12, AT4G15260, AT4G21820, AT4G23050, AAO3, SCRL8, AT4G07917, AT3G32912, PIN6, NdhL, TRM10, AT4G33145, AT3G15450, AT3G21460, AT5G45973, ATSDI1, AT4G30010, AT1G66540,
AT1G65760, AT1G02870, AT1G28840, NST-K1, AT2G05935, MEE51, ATRX, AT4G08090, AT3G47530, CID12, AT3G18760, LURE1.2, AT5G18630, AT4G04293, GAT1_2.1, ECA1, WRKY61, AT5G55570, AT5G52080, AT2G15815, AT2G41250, alpha-ADR, CRLK1, AT4G02800, ZIFL1,
SBP2, AT3G33121, AT2G44500, AT4G08267, AT5G43100, AT4G09420, HB34, PHYLLO, AT3G19010, AT5G55830, AT3G43200, RSL1, CAT2, TLP9, AT1G49440, AT3G20010, AT4G02740, AT5G18650, AT1G35660, AT1G05835, AT2G27940, AT1G43387, AT3G31970, AT4G01328, AT3G24210,
AT4G08275, AT1G23970, ACBP1, NDL1, FUM2, AT2G44710, SULTR1;1, CLE40, CDA1, AT3G08930, AT3G55520, AT-IE, AT5G42560, AT1G50650, WRKY30, AT4G25150, AT1G35465, ETC2, AT1G29240, AT4G33180, AT2G06920, AT5G35340, NIP4;2, NBR1, AT2G16140,
AT4G12990, AT3G43402, HB52, AT1G70220, CLE25, AT2G33430, PRD1, AT1G09500, GSTU16, AT5G25310, AT2G43880, AT2G12345, CGA1, AT5G58410, AFB5, AT3G50751, AT1G76910, AT1G45243, AT5G28910, AT3G57320, AT5G10010, AFH14, PDIL2-3, STP14, BOP1,
AT2G07020, AT1G15670, AT3G08920, AT4G26400, Hsp89.1, AT2G23970, AT2G12590, BLT, GATA6, XTH30, COP8, AT4G08091, AT4G36170, AT1G18090, AT4G10890, AT4G28775, CESA5, AT1G24610, AT1G45545, AT5G27603, AT5G56100, AT2G10670, HB-8, AT2G06290, AT3G51750,
AT3G28580, AT1G21350, SAE2, AT2G32280, PHT3;1, AT1G07940, AT1G32190, CAK1AT, AT4G23364, AT5G10400, AT2G19180, AT4G18425, WRKY28, AT2G13116, ERD10, AT5G64010, emb2184, AT1G67450, AT1G27213, AT5G14940, AT4G11160, TIC110, VFB3, AT4G04692, BST1,
PGM, AT2G05770, AT5G26090, AT5G04380, AT5G06610, AT4G19239, AT5G56240, AT5G14240, AT5G42200, J3, LSM1A, ABCG41, AT5G35320, FRS5, MIR823, AT4G23635, ATL8, GBF1, MEF21, UMAMIT8, AT1G48290, UGT76E11, AT5G39861, AT5G54320, RGLG2,
AT5G28405, AT4G05582, PSRP2, CLE2, AT3G42719, AT2G16460, AT5G26290, AT4G33720, AT3G51700, AT1G16290, AT1G61090, RPS19, AT1G21220, AT4G27870, AT5G24430, BSL1, ALDH5F1, AT2G15380, AT4G08053, AT5G40660, AT3G61947, AT4G27720, ACR9, AT3G52210, VCL1,
OTLD1, HAT14, AT5G64830, KCS9, MIR825, AT1G30473, AT1G38140, AT3G42970, AT1G63105, AT5G20760, AT3G15570, AT3G58140, AT5G53380, AT4G06551, MUG4, AT5G18490, AT2G05350, AT5G56700, AT5G64685, emb1379, EBS1, AT1G26930, ECS1, SAP130a, AT1G07520,
TRFL5, AT1G74250, AT4G13495, EDA39, AT5G27790, AT3G48830, NFU5, GER3, CAB1, AT3G18282, AT1G16480, DPB, AT3G56410, AT2G25025, ATAN11, AT5G33330, CHX17, FUT12, AT1G34097, AT1G48510, ATPI4K ALPHA, AT3G42810, TPR16, SCRL9, AT1G03610,
AT1G20640, AT1G70430, LIL3:1, ATB' DELTA, AT1G04390, MPK16, AT4G03450, AT5G28495, AT1G35790, CRR7, AT1G11660, AUR3, HTR11, LHCB2.1, CID6, AT1G31990, PK1B, AT4G10201, AT2G14796, AT5G31668, AT3G06570, EIF3E, AT1G34590, AT3G43684, BBX26,
AT4G25690, AT3G14100, AT1G52810, AT5G19270, AT2G04750, PUB8, AT2G13705, BIGYIN, AT3G62120, PPR596, AT2G15950, SMC6A, NIP5;1, NIC2, PFK5, AT3G23960, AT1G64385, AT5G43660, YAB3, AT1G51840, AT1G51900, AT1G33855, AT2G01023, AT2G41610, AGO1,
GSTU18, AT4G14135, PAP17, ST2A, AT1G21470, MYB47, AT3G08020, TTN1, PRPL35, CSDP1, AT1G05960, AT1G32385, AT3G60490, AT5G10650, AT3G32240, AT2G07170, ACD1, AT3G19663, AT4G19050, CPK18, AT3G29755, SNL4, AT1G53010, AT4G03835, AT2G10420,
AT4G08460, PUM9, ABCG17, AT1G27570, AT3G48390, AT1G08170, AT1G30390, AT3G51325, NRP2, AT4G16935, AT5G61560, AT1G50930, AT5G49580, BRG1, AT2G36700, AT1G30845, AT3G22160, AT1G44080, TZP, AT2G22821, ICK6, AT3G25130, AT1G73110, AT5G23950, AT4G09640,
AT1G18810, AT5G27505, AT2G46560, ACLA-1, CYP735A2, RTL1, AT2G26200, RALFL32, CID3, AT4G02900, AT5G46780, AT4G16660, AOP3, DEK1, AT3G29195, AT2G10940, AT3G43546, AT4G06571, XI-I, AT2G11600, AT5G44040, AT5G37040, AT3G33097, AT3G60310, NRT2.2,
AT4G31170, AT4G12710, AT1G79990, 5-FCL, AT4G14490, AT5G28560, AT1G27595, AT1G39511, VPS24.1, TET2, AT1G47405, AT1G13630, AT3G44093, AT3G30751, AT5G35336, AT1G12050, TPS21, BGAL8, GPAT5, AT2G32550, EMB976, AT3G21170, AT1G61080, GATA19, AT3G58820,
AT3G58600, AT5G60820, AT2G47150, AT1G35590, STI, AT2G37035, CYP707A3, AT1G52710, AT2G47690, ABCG40, FYD, AT2G02590, AT2G39910, EDR1, AT1G47830, LEA, AT1G53980, ASA2, AT3G28420, BGLU17, AT2G07320, HYD1, BPG2, AT1G28120, AT5G28730,
AT5G52355, AGL62, AT3G45248, IPP1, AT3G53960, AT5G09711, AT5G67340, AT3G27600, AGL12, AT1G09260, AT5G33402, AT2G13706, AT3G14431, AT3G16780, PP2C74, AT3G29640, FLA21, AT3G01085, AT2G34740, PFA-DSP1, CKX6, AT3G43575, AT1G35770, AT2G27770, PAD3,
AT3G44630, AT4G15053, AT5G35604, AT2G19270, PCK2, AT2G36600, AT5G01480, AT1G76170, AT2G07483, AT3G29075, AT3G01175, TRM30, AT4G14815, AT5G36905, PER4, TPS11, WRKY57, PSRP5, AT1G25230, AT1G36560, RST1, AT3G51171, AT4G08280, AT1G48080, AT4G31630,
GBF4, SIG2, AT5G66150, HEI10, AT5G51590, AT2G42640, CSY2, AT3G60170, AT2G11630, AT5G19420, AT2G10530, AT4G03230, AT2G12646, CLPB3, ACS8, AT3G42445, BCA6, AT2G29180, AT4G28020, AT3G21650, AT5G35420, AT5G24820, AT2G30740, AT3G15770, AT5G50115,
AT4G39795, AT5G59050, AT2G17110, AT4G00070, PDF1.4, AT3G42786, AT2G24350, AT3G29187, AT5G36296, PSB27, AT2G20280, AT3G44810, ABCG38, AT3G51580, GCN2, ATL15, GLN1;4, AT5G53920, EMB2754, AT3G59040, AT1G15790, AT5G63010, RABG3A, AT5G63190, AOC2,
AT1G76920, AT5G56975, NMD3, AT1G05805, GolS6, RGE1, AT4G21460, AT4G21010, AT2G05610, AT1G52155, AT1G52000, AT2G40680, AT3G29265, MC4, NAF1, AT5G03775, AT3G42645, AT1G73390, BAM4, AT1G76640, AT5G25790, AT5G05550, HMGS, AT2G06080, B73,
AT4G07320, AT2G42900, AT1G57720, bHLH34, GCT, EMB3120, AT5G16720, ANK, GSL1, AT3G49880, EXPA21, KT1, AT1G53760, AT1G43030, KELP, AT5G30490, CYP71A14, AT5G59790, AT2G23530, AT3G53970, AT3G11920, AT3G28040, ABCB14, AT3G05340, AT1G21010,
PnsB5, PRN, AT4G35380, CYP87A2, AT2G36916, GYRB2, AT3G47210, AT3G53965, AT1G11930, AT3G29773, AT3G09510, AT3G17430, AT3G58900, AT3G22450, AT4G16444, AT3G55573, AT5G57625, AT2G30060, AT3G05675, AT1G50470, AT2G38710, TRFL2, AT3G26630, MLO2, AT4G16840,
AT1G20210, AT5G61997, RPN12a, PUB23, AT5G36223, AK-HSDH II, RABA6a, AT4G35110, CYCD5;1, AT5G49710, AT2G38995, AT5G49110, AT5G49600, AT3G46370, AT5G30495, AT1G16510, AT5G21940, AT1G51400, AT5G04520, AT5G35356, AT3G60930, ECP63, RTFL1, AT3G57970, AT1G47265,
CHX6B, AT4G06668, AT1G79060, AT5G49140, AT1G10682, AT1G73400, PGL1, CLS, AT4G13100, AT3G22133, RPS2, AT3G25480, AT3G12940, SRO4, SAB, AT1G47910, AT3G50990, AT2G26230, AT1G09157, AT3G07810, AT3G22750, LBD14, AT1G69890, AT5G19095, XPL1,
AT1G49220, AT3G62650, AT1G17930, AT5G43950, CHB3, AT2G04060, SNOR111, AT1G12030, AT2G44830, GCP1, mtACP2, AT5G66490, CUL3B, EIF2 GAMMA, AT4G31880, TPR6, BSK3, AT2G15280, AT5G26130, AT2G04770, RRA2
